Organism: Homo sapiens
Source: Harmonizome dataset GO Biological Process Annotations 2025
Set type: biological process
Association: gene-biological process associations from curated gene annotations
Measurement: association by literature curation

Genes (43):
- ACVR1 (activin A receptor type 1)
- ACVR2A (activin A receptor type 2A)
- ACVR2B (activin A receptor type 2B)
- ADGRV1 (adhesion G protein-coupled receptor V1)
- ALOX5 (arachidonate 5-lipoxygenase)
- ANO6 (anoctamin 6)
- ATP2B1 (ATPase plasma membrane Ca2+ transporting 1)
- ATRAID (all-trans retinoic acid induced differentiation factor)
- BMP2 (bone morphogenetic protein 2)
- BMP4 (bone morphogenetic protein 4)
- BMP6 (bone morphogenetic protein 6)
- BMP7 (bone morphogenetic protein 7)
- BMPR1A (bone morphogenetic protein receptor type 1A)
- BMPR1B (bone morphogenetic protein receptor type 1B)
- BMPR2 (bone morphogenetic protein receptor type 2)
- CCN3 (cellular communication network factor 3)
- FBN2 (fibrillin 2)
- FZD9 (frizzled class receptor 9)
- GPM6B (glycoprotein M6B)
- ISG15 (ISG15 ubiquitin like modifier)
- KL (klotho)
- MEF2C (myocyte enhancer factor 2C)
- NELL1 (neural EGFL like 1)
- OSR1 (odd-skipped related transcription factor 1)
- OSR2 (odd-skipped related transciption factor 2)
- P2RX7 (purinergic receptor P2X 7)
- PKDCC (protein kinase domain containing, cytoplasmic)
- PPP3CA (protein phosphatase 3 catalytic subunit alpha)
- PTN (pleiotrophin)
- PTPN11 (protein tyrosine phosphatase non-receptor type 11)
- PTRH2 (peptidyl-tRNA hydrolase 2)
- RXRA (retinoid X receptor alpha)
- RXRB (retinoid X receptor beta)
- SLC20A2 (solute carrier family 20 member 2)
- SLC8A1 (solute carrier family 8 member A1)
- SOX11 (SRY-box transcription factor 11)
- TENT5A (terminal nucleotidyltransferase 5A)
- TFAP2A (transcription factor AP-2 alpha)
- TMEM119 (transmembrane protein 119)
- VDR (vitamin D receptor)
- WNT4 (Wnt family member 4)
- WNT5A (Wnt family member 5A)
- ZBTB16 (zinc finger and BTB domain containing 16)

Set: positive regulation of ossification
Any process that activates or increases the frequency, rate or extent of bone formation. (Gene Ontology, GO_0045778)
Link: http://amigo.geneontology.org/amigo/term/GO:0045778
